Organism: Drosophila melanogaster
Source: FlyEnrichr library GO Biological Process GeneRIF Predicted zscore
Set type: genes predicted for the term from their co-expression with genes already linked to it

Genes (91):
18w, Act5C, bowl, br, Cad99C, CBP, ci, Cirl, ck, crb, CtBP, Dad, DCP2, Delta, Dlish, Dll, dlp, drl, ds, dx, ec, EcR, ed, Egfr, en,
enok, esn, Fas3, fj, fng, fra, ft, fz, fz2, Gli, grh, gukh, heph, ihog, Ino80, Inx2, Inx3, jing, kkv, klar, knk, kug, l(2)gl, magu, mav,
mew, mirr, mth, N, nkd, noc, Nrg, Nrx-IV, numb, ogre, pk, PlexA, PlexB, pon, Psi, psq, ptc, Ptp10D, pzg, Rm62, robo2, Rok, rols, salm, sas,
sdk, Ser, shf, shg, sinu, Spt6, tkv, Toll-7, Tollo, trn, ttk, uif, vari, wg, wnd, Wnt5

Gene list: paracrine signaling (GO:0038001)
